cell differentiation
Gallus gallus, Gene Ontology annotations

The cellular developmental process in which a relatively unspecialized cell, e.g. embryonic or regenerative cell, acquires specialized structural and/or functional features that characterize a specific cell. Differentiation includes the processes involved in commitment of a cell to a specific fate and its subsequent development to the mature state.

Identifier: GO:0030154
Parent terms: is a cellular developmental process
Child terms with annotated genes: vasculogenesis (16); osteoblast differentiation (40); chondrocyte differentiation (28); hematopoietic progenitor cell differentiation (18); leukocyte differentiation (152); oocyte differentiation (21); glial cell differentiation (60); ectodermal cell differentiation (1); neuroblast differentiation (1); cell differentiation in spinal cord (13); cell differentiation in hindbrain (10); hypothalamus cell differentiation (3); neurogenesis (634); myeloid cell differentiation (107); neuron differentiation (517); epithelial cell differentiation (203); cardiocyte differentiation (50); skeletal muscle cell differentiation (12); endodermal cell differentiation (24); tendon cell differentiation (1); myofibroblast differentiation (1); muscle cell differentiation (130); cell fate commitment (91); fat cell differentiation (39); myoblast differentiation (23); mesodermal cell differentiation (10); cell development (925); spermatid differentiation (76); mesenchymal cell differentiation (70); stem cell differentiation (66); pigment cell differentiation (19); somatotropin secreting cell differentiation (1); transdifferentiation (4); lung cell differentiation (3); chondroblast differentiation (5); cell differentiation involved in kidney development (20); renal filtration cell differentiation (8); G1 to G0 transition involved in cell differentiation (2); pericyte cell differentiation (5)
Aspect: biological process
Further genes annotated only to more specific terms: 1327
Evidence codes: IBA biological aspect of ancestor; IEA electronic annotation; IMP mutant phenotype; ISS sequence or structural similarity; NAS non-traceable author statement

Genes annotated directly (4):
- FGF2 (fibroblast growth factor 2): involved in, NAS (occurs in immature eye) PMID:8789806
- ROS1 (ROS proto-oncogene 1, receptor tyrosine kinase): involved in, IEA; ISS
- EXFABP (extracellular fatty acid-binding protein): involved in, IMP PMID:12891703
- CAND1 (cullin associated and neddylation dissociated 1): involved in, ISS; IEA

Genes annotated directly: involved in, IEA (73):
- A0A8V0Y087
- A0A8V0YYW8
- A0A8V0ZRX3
- ACER1 (alkaline ceramidase 1)
- ACVR1B (activin A receptor type 1B)
- ACVR1C (activin A receptor type 1C)
- ADGRB3 (adhesion G protein-coupled receptor B3)
- AFDN (afadin, adherens junction formation factor)
- ANXA1 (annexin A1)
- ANXA10 (annexin A10)
- ANXA11 (annexin A11)
- ANXA13 (annexin A13)
- ANXA2 (annexin A2)
- ANXA6 (annexin A6)
- ANXA7 (annexin A7)
- ANXA8L1 (annexin A8-like 1)
- BAMBI (BMP and activin membrane bound inhibitor)
- BMPR2 (bone morphogenetic protein receptor type 2)
- CCDC160 (coiled-coil domain containing 160)
- CD59 (CD59 molecule)
- CD63 (CD63 molecule)
- CD9 (CD9 molecule)
- CDHR2 (cadherin related family member 2)
- COL6A1 (collagen type VI alpha 1 chain)
- DDX41 (DEAD-box helicase 41)
- EN1 (engrailed homeobox 1)
- EN2 (engrailed homeobox 2)
- ETV6 (ETS variant 6)
- FGFR1 (fibroblast growth factor receptor 1)
- FGFR3 (fibroblast growth factor receptor 3)
- GPIHBP1 (glycosylphosphatidylinositol anchored high density lipoprotein binding protein 1)
- HEP21 (HEP21 secreted LY6/PLAUR domain containing, MHCB region)
- HOPX (HOP homeobox)
- HSPG2 (heparan sulfate proteoglycan 2)
- IFRD1 (interferon related developmental regulator 1)
- IL6 (interleukin 6)
- INSM2 (INSM transcriptional repressor 2)
- ITGB8 (integrin subunit beta 8)
- JAG2 (jagged canonical Notch ligand 2)
- KIT (KIT proto-oncogene, receptor tyrosine kinase)
- LEF1 (lymphoid enhancer binding factor 1)
- LOC101747868 (ly6/PLAUR domain-containing protein 2-like)
- LOC121107413 (uncharacterized LOC121107413)
- LY6CLEL (lymphocyte antigen 6 complex, locus E-like)
- LY6E (lymphocyte antigen 6 complex, locus E)
- LY6EL (lymphocyte antigen 6E-like)
- LYPD1 (LY6/PLAUR domain containing 1)
- LYPD2 (LY6/PLAUR domain containing 2)
- LYPD6 (LY6/PLAUR domain containing 6)
- LYPD6B (LY6/PLAUR domain containing 6B)
- MEF2A (myocyte enhancer factor 2A)
- MYH9 (myosin, heavy chain 9, non-muscle)
- NOTCH1 (notch 1)
- NOTCH2 (notch 2)
- OSR1 (odd-skipped related transciption factor 1)
- PAX6 (paired box 6)
- PINLYP (phospholipase A2 inhibitor and LY6/PLAUR domain containing)
- PPDPF (pancreatic progenitor cell differentiation and proliferation factor)
- PPDPFL (pancreatic progenitor cell differentiation and proliferation factor like)
- PTK2 (protein tyrosine kinase 2)
- RACGAP1 (Rac GTPase activating protein 1)
- SALL3 (spalt like transcription factor 3)
- SRRM4 (serine/arginine repetitive matrix 4)
- STAT3 (signal transducer and activator of transcription 3)
- STRAP (serine/threonine kinase receptor associated protein)
- TDRD5 (tudor domain containing 5)
- TGFBR1 (transforming growth factor beta receptor 1)
- TGFBR2 (transforming growth factor beta receptor 2)
- TGFBR2L (transforming growth factor beta receptor 2 like)
- UGCG (UDP-glucose ceramide glucosyltransferase)
- VEGFA (vascular endothelial growth factor A)
- WNT7A (Wnt family member 7A)
- WNT7B (Wnt family member 7B)

Genes annotated directly: involved in, IBA (135):
- A0A8V0WZZ8
- A0A8V0X3Z2
- A0A8V0XBV1
- A0A8V0XX09
- A0A8V0YMX5
- A0A8V0YT17
- A0A8V0ZUU8
- A0A8V1ADP3
- AGRN (agrin)
- BSX (brain specific homeobox)
- CAV1 (caveolin 1)
- CAV2 (caveolin 2)
- CAV3 (caveolin 3)
- CDX1 (caudal type homeobox 1)
- CDX2 (caudal type homeobox 2)
- CDX4A (caudal type homeobox 4A)
- CHRDL1 (chordin like 1)
- CHRDL2 (chordin like 2)
- DDX3X (DEAD-box helicase 3X)
- DDX4 (DEAD-box helicase 4)
- DLX2 (distal-less homeobox 2)
- DLX5 (distal-less homeobox 5)
- DLX6 (distal-less homeobox 6)
- ELF1 (E74 like ETS transcription factor 1)
- ELF2 (E74 like ETS transcription factor 2)
- ELF3 (E74 like ETS transcription factor 3)
- ELF5 (E74 like ETS transcription factor 5)
- ELK3 (ELK3, ETS transcription factor)
- ELK4 (ELK4, ETS transcription factor)
- ERG (ETS transcription factor ERG)
- ETS1 (v-ets avian erythroblastosis virus E26 oncogene homolog 1)
- ETS2 (ETS proto-oncogene 2, transcription factor)
- ETV3 (ETS variant 3)
- ETV3L (ETS variant 3 like)
- ETV4 (ETS variant 4)
- ETV5 (ETS variant 5)
- EYA2 (EYA transcriptional coactivator and phosphatase 2)
- EYA3 (EYA transcriptional coactivator and phosphatase 3)
- EYA4 (EYA transcriptional coactivator and phosphatase 4)
- FEV (FEV, ETS transcription factor)
- FGR (FGR proto-oncogene, Src family tyrosine kinase)
- FLI1 (Fli-1 proto-oncogene, ETS transcription factor)
- FOXA1 (forkhead box A1)
- FOXA2 (forkhead box A2)
- FOXB1 (forkhead box B1)
- FOXD1 (forkhead box D1)
- FOXD3 (forkhead box D3)
- FOXE1 (forkhead box E1 (thyroid transcription factor 2))
- FOXE3 (forkhead box E3)
- FOXI1 (forkhead box I1)
- FOXI3 (forkhead box I3)
- FOXL1 (forkhead box L1)
- FOXQ1 (forkhead box Q1)
- FRK (fyn related Src family tyrosine kinase)
- FST (follistatin)
- FSTL1 (follistatin like 1)
- FSTL3 (follistatin like 3)
- FSTL4 (follistatin like 4)
- FSTL5 (follistatin like 5)
- FYN (FYN proto-oncogene, Src family tyrosine kinase)
- GGNBP2 (gametogenetin binding protein 2)
- HCK (HCK proto-oncogene, Src family tyrosine kinase)
- HHEX (hematopoietically expressed homeobox)
- HNF4A (hepatocyte nuclear factor 4 alpha)
- HNF4beta (hepatic nuclear factor 4beta)
- HNF4G (hepatocyte nuclear factor 4 gamma)
- JAK1 (Janus kinase 1)
- JAK3 (Janus kinase 3)
- LOC107051255 (ETS translocation variant 3-like protein)
- LOC112530140 (forkhead box protein D1)
- LOC112530287 (mothers against decapentaplegic homolog 6-like)
- LOC121108244 (mothers against decapentaplegic homolog 4-like)
- LOC419429 (protein tyrosine phosphatase, non-receptor type 11-like)
- LOC419888 (bile acid receptor-like)
- LOC427656 (forkhead box protein L1-like)
- LOC769000 (mothers against decapentaplegic homolog 2-like)
- LOC777082 (steroid receptor seven-up)
- MEF2B (myocyte enhancer factor 2B)
- MEF2D (myocyte enhancer factor 2D)
- MXRA8 (matrix remodeling associated 8)
- NANOG (Nanog homeobox)
- NHS (NHS actin remodeling regulator)
- NHSL1 (NHS like 1)
- NHSL2 (NHS like 2)
- NHSL3 (NHS like 3)
- NKX1-2 (NK1 homeobox 2)
- NKX2-2 (NK2 homeobox 2)
- NKX2-3 (NK2 homeobox 3)
- NKX2-4 (NK2 homeobox 4)
- NKX2-5 (NK2 homeobox 5)
- NKX2-6 (NK2 homeobox 6)
- NKX2-8 (NK2 homeobox 8)
- NKX3-1 (NK3 homeobox 1)
- NKX3-2 (NK3 homeobox 2)
- NKX6-2 (NK6 homeobox 2)
- NKX6-3 (NK6 homeobox 3)
- NODAL (nodal growth differentiation factor)
- NR1D1 (nuclear receptor subfamily 1 group D member 1)
- NR1D2 (nuclear receptor subfamily 1 group D member 2)
- NR1H3 (nuclear receptor subfamily 1 group H member 3)
- NR1I3 (nuclear receptor subfamily 1 group I member 3)
- NR2E1 (nuclear receptor subfamily 2 group E member 1)
- NR2F1 (nuclear receptor subfamily 2 group F member 1)
- NR2F2 (nuclear receptor subfamily 2 group F member 2)
- NR2F6 (nuclear receptor subfamily 2 group F member 6)
- NRG1 (neuregulin 1)
- PPARA (peroxisome proliferator activated receptor alpha)
- PPARG (peroxisome proliferator-activated receptor gamma)
- PTK6 (protein tyrosine kinase 6)
- RARA (retinoic acid receptor alpha)
- RARB (retinoic acid receptor beta)
- RB1 (RB transcriptional corepressor 1)
- RBL1 (RB transcriptional corepressor like 1)
- RBL2 (RB transcriptional corepressor like 2)
- RXRA (retinoid X receptor alpha)
- RXRG (retinoid X receptor gamma)
- SMAD10 (SMAD family member 10)
- SMAD2 (SMAD family member 2)
- SMAD3 (SMAD family member 3)
- SMAD4 (SMAD family member 4)
- SMAD6 (SMAD family member 6)
- SMAD7 (SMAD family member 7)
- SMAD7B (SMAD family member 7B)
- SMAD9 (SMAD family member 9)
- SOX7 (SRY-box 7)
- SPDEF (SAM pointed domain containing ETS transcription factor)
- SRC (SRC proto-oncogene, non-receptor tyrosine kinase)
- TGFB1 (transforming growth factor beta 1)
- THRA (thyroid hormone receptor alpha)
- THRB (thyroid hormone receptor beta)
- TYK2 (tyrosine kinase 2)
- VDR (vitamin D (1,25- dihydroxyvitamin D3) receptor)
- VENTX (VENT homeobox)
- YES1 (YES proto-oncogene 1, Src family tyrosine kinase)
- ZFPM2 (zinc finger protein, FOG family member 2)

Genes annotated directly: involved in, IBA; IEA (8):
MEF2C, ETV7, PTPN6, BMPR1A, BMPR1B, ATVR1, ACVRL1, SMAD5
